Organism: Homo sapiens
Source: DSigDB
Evidence: text mining of abstracts

Genes named with it (78):
- ABCA1 (ATP binding cassette subfamily A member 1): PMID 24316756, 23115159, 21803695, 24980831, 20857406, 22920963
- ABCG2 (ATP binding cassette subfamily G member 2 (JR blood group)): PMID 24841897, 23632480, 23632480, 24647572, 21346220
- ACKR5 (atypical chemokine receptor 5): PMID 22231932, 24980831, 20428759, 21116835, 21116835
- APEX1 (apurinic/apyrimidinic endodeoxyribonuclease 1): PMID 20809131, 22455312, 21311763, 23230562, 22828727, 20504914
- APP (amyloid beta precursor protein): PMID 20736377, 23564767, 23564767, 24769307, 24743710, 23564480
- ATM (ATM serine/threonine kinase): PMID 22173583, 24965603, 22370485, 23054561, 23554659, 24057885
- AURKB (aurora kinase B): PMID 22291006, 20156802, 22197930, 23132408, 21353747, 21632862
- BCL2 (BCL2 apoptosis regulator): PMID 21897876, 23551751, 22028172, 23059386, 23579274, 22431925
- CASP3 (caspase 3): PMID 23533755, 21082356, 21082356, 23681224, 21602595, 24902789
- CASP8 (caspase 8): PMID 22948185, 22759954, 23243059, 21617871, 21493591, 22469979
- CASP9 (caspase 9): PMID 23681224, 23183822, 21617871, 24126416, 23536437
- CD4 (CD4 molecule): PMID 21499132, 22980617, 21737504, 20371685, 22383993, 23725550
- CD8A (CD8 subunit alpha): PMID 20146084, 23775421, 21109954, 22347526, 22134728, 22781551
- CDKN2A (cyclin dependent kinase inhibitor 2A): PMID 24843006, 20472681, 20472681, 21472719, 24673719, 21059509
- CDT1 (chromatin licensing and DNA replication factor 1): PMID 22278731, 24084846, 22971921, 21544552, 24867782, 23977270
- CHEK1 (checkpoint kinase 1): PMID 24038068, 24038068, 24810059, 23054561, 23960094, 23667469
- COG3 (component of oligomeric golgi complex 3): PMID 21527587, 24586605, 24336570, 22675422, 22570067, 24379162
- CSF2 (colony stimulating factor 2): PMID 21052776, 24209972, 24381594, 23775421, 19890606, 21485165
- CYCS (cytochrome c, somatic): PMID 21602595, 23580181, 21879257, 22075712, 22469979, 23688923
- CYREN (cell cycle regulator of NHEJ): PMID 21610702, 20632071, 23540527, 22174842, 21036812, 23754473
- DDR2 (discoidin domain receptor tyrosine kinase 2): PMID 23850491, 24444710, 24501391, 23940216, 23649683, 20514922
- EGFR (epidermal growth factor receptor): PMID 22472960, 24294521, 21725801, 24843006, 24386505, 20167819
- ELF3 (E74 like ETS transcription factor 3): PMID 23299390, 20162579, 22261329, 24866280, 23612755, 20467786
- EPHB2 (EPH receptor B2): PMID 22351749, 22343622, 22701710, 22763762, 24523904
- ETFB (electron transfer flavoprotein subunit beta): PMID 22173438, 22525211, 21181449, 24470824, 23102810
- FLT1 (fms related receptor tyrosine kinase 1): PMID 20167819, 20564147, 23861829, 23115160, 20414463, 23504126
- GFAP (glial fibrillary acidic protein): PMID 23247038, 22666755, 21940698, 21591852, 24841897, 20309962
- GGH (gamma-glutamyl hydrolase): PMID 23731031, 20087113, 23807517, 23898536, 24146188, 24592317
- GINS1 (GINS complex subunit 1): PMID 24023281, 21183510, 24857153, 21493591, 21493591, 22469979
- GSC (goosecoid homeobox): PMID 24810059, 24841897, 24657832, 24608791, 24593254, 21346220
- H2AX (H2A.X variant histone): PMID 21555580, 24838527, 23576601, 24376696, 22343622, 22370485
- HSD17B1 (hydroxysteroid 17-beta dehydrogenase 1): PMID 21479688, 22812188, 24841897, 23245659, 20309962, 20181261
- HSPB2 (heat shock protein family B (small) member 2): PMID 24902789, 23580181, 22480225, 20654599, 24126416
- IDH2 (isocitrate dehydrogenase (NADP(+)) 2): PMID 24089051, 22752663, 24582303, 24305712, 21914791, 22249618
- IGLL3P (immunoglobulin lambda like polypeptide 3, pseudogene): PMID 23425509, 19840807, 23293753, 23418781, 20439646, 21527587
- IL2 (interleukin 2): PMID 22180305, 21610711, 21109954, 24743052, 20930514, 20930514
- KALRN (kalirin RhoGEF kinase): PMID 22977194, 21363882, 23383403, 20051134, 25061500, 23383259
- KDR (kinase insert domain receptor): PMID 20167819, 22875706, 23148613, 22505191, 24900865, 24900865
- LDHA (lactate dehydrogenase A): PMID 24586605, 24586605, 24410308, 23064957, 24523749, 22156546
- LIG4 (DNA ligase 4): PMID 23775285, 20886384, 21968944, 22788764, 22797801, 21459716
- MAPK3 (mitogen-activated protein kinase 3): PMID 20308311, 20423999, 20360937, 21054456, 22763762, 24866280
- MCL1 (MCL1 apoptosis regulator, BCL2 family member): PMID 23551751, 20571072, 24811082, 24887326, 22862178
- MGMT (O-6-methylguanine-DNA methyltransferase): PMID 20428822, 20652362, 21479688, 19841864, 23282970, 20628383
- MIR21 (microRNA 21): PMID 22753745, 22528454, 22853427, 20353279, 23201752, 20633539
- MMP2 (matrix metallopeptidase 2): PMID 23344158, 24594866, 23828241, 23828241, 24642531, 20382206
- MMP9 (matrix metallopeptidase 9): PMID 23183822, 24594866, 19823845, 22530672, 24642531, 22564423
- MSH2 (mutS homolog 2): PMID 21425258, 21425258, 20223108, 20223108, 21747120, 21747120
- MSH6 (mutS homolog 6): PMID 22173583, 23955641, 21425258, 20223108, 21389894, 21874248
- MTOR (mechanistic target of rapamycin kinase): PMID 23645729, 20864273, 20921209, 20208321, 20460474, 21858654
- MYC (MYC proto-oncogene, bHLH transcription factor): PMID 23362460, 21405945, 24311645, 22912356, 22912356, 23715499
- NES (nestin): PMID 21940698, 22922964, 21229642, 24608791, 23612755, 24523904
- NUCLEOLIN (nucleolin multifunctional protein): PMID 21149254, 20921459, 24213322, 22241957, 23292205, 23383403
- OPTN (optineurin): PMID 22622430, 22134728, 23259744, 24156018, 21399866, 23595970
- PARP2 (poly(ADP-ribose) polymerase 2): PMID 21529310, 23423489, 23473053, 23979918, 23979918, 22287547
- PCNA (proliferating cell nuclear antigen): PMID 24849425, 23230963, 22586083, 22828727, 23809695
- PLXNA3 (plexin A3): PMID 21636710, 23907204, 24638239, 23224713, 21300471, 23228988
- POMC (proopiomelanocortin): PMID 20668020, 20496311, 23225430, 19960369, 20660056, 21858654
- PPARG (peroxisome proliferator activated receptor gamma): PMID 22876981, 23530939, 20656474, 24424202, 22894667, 24353992
- PRL (prolactin): PMID 20660056, 23662975, 23091742, 22520146, 23384836, 20087113
- PTEN (phosphatase and tensin homolog): PMID 21617223, 22479427, 23115159, 20165695, 21965733, 22480225
- PTK2B (protein tyrosine kinase 2 beta): PMID 25012567, 22480225, 23259744, 23564767, 23564811, 23504126
- RNASEH2A (ribonuclease H2 subunit A): PMID 24368590, 22675172, 23578789, 23578789, 22745676
- SCARNA5 (small Cajal body-specific RNA 5): PMID 20425042, 23645729, 23845846, 20736949, 22312307, 24424202
- SETD2 (SET domain containing 2, histone lysine methyltransferase): PMID 23076220, 23970362, 22156546, 23612755, 23645448
- SLC22A3 (solute carrier family 22 member 3): PMID 24131927, 24820265, 22098779, 21229642, 24608791, 23612755
- SOX2 (SRY-box transcription factor 2): PMID 24131927, 22922964, 22098779, 24608791, 24523904
- SST (somatostatin): PMID 22911013, 22645227, 20407837, 24179483, 23275776, 23731031
- STAT3 (signal transducer and activator of transcription 3): PMID 23295773, 20473906, 23857508, 20309962, 23230963, 24842123
- TAOK1 (TAO kinase 1): PMID 24707876, 22426504, 23445763, 24980823, 24555568, 22759954
- TAS2R62P (taste 2 receptor member 62, pseudogene): PMID 21573016, 21573016, 23881923, 22073281, 20028873
- TCOF1 (treacle ribosome biogenesis factor 1): PMID 20048334, 21586625, 21986388, 23065374, 23065374, 24937153
- TNF (tumor necrosis factor): PMID 22508289, 22940539, 22940539, 20162579, 22469979, 22469979
- TP53 (tumor protein p53): PMID 20632071, 23895620, 21725801, 23362460, 24526161, 19703338
- TSC1 (TSC complex subunit 1): PMID 23554660, 23645289, 22479427, 23459853, 22542810, 23598719
- UNG (uracil DNA glycosylase): PMID 20488959, 23224361, 23641829, 23095825, 21038110, 24952577
- VEGFA (vascular endothelial growth factor A): PMID 22035272, 22831277, 22229250, 20108991, 22382388, 24309981
- VIM (vimentin): PMID 21940698, 24213322, 21591852, 21181449, 23102810, 24523904
- WWOX (WW domain containing oxidoreductase): PMID 21532801, 23459853, 23459853, 22898080, 22898080, 22898080

Compound: temozolomide
